ornithine carbamoyltransferase activity
Xenopus laevis, Gene Ontology annotations

Catalysis of the reaction: carbamoyl phosphate + L-ornithine = phosphate + L-citrulline.

Identifier: GO:0004585
Parent terms: is a carboxyl- or carbamoyltransferase activity
Aspect: molecular function
Evidence codes: IEA electronic annotation

Genes annotated directly (1):
- otc.S (ornithine transcarbamylase S homeolog): enables, IEA
